Transcription factor: LHX3 (LIM homeobox 3)
Species: Homo sapiens
Database: ChEA3, GTEx co-expression library
Content: the 300 genes whose expression follows the factor's most closely across GTEx samples

Co-expressed genes (300):
IGSF1, COL22A1, PRL, SIX6, POU1F1, PROP1, BAIAP3, ARHGAP36, POMC, CHST8, NEUROD4, MYO15A, MIR7-3HG, GPR50-AS1, ASIC4, PLD3, LINC01201, NNAT, VWA7, HTATSF1, PCSK1N, COL11A2, GH1, LHB, ARFGAP1,
PHF21B, BPIFB3, NLRP1, SCG5, CGA, REC8, GJB7, ZNF10, C21orf58, KSR2, FAM163A, GPR50, GNB3, INSM1, CHGB, RIMBP2, LINC00632, TGFBR3L, RTBDN, TBX19, OR10G3, ZP1, COL9A2, TSHB, CFAP91,
OTOS, GHRHR, TRPC3, LINC01586, TMEM61, RAX2, ZNF667, FOXO6, EMC10, GHSR, CUTA, QSOX2, PTPRN, EOLA1-DT, P4HTM, TP53BP1, TTC3, COG7, GNAS, VWDE, GOLGA2, CDKN2A, PAXBP1-AS1, CUL7, MIAT,
TMEM63C, CDRT4, ZFR2, NAALAD2, DPH1, NSG1, TRHR, HFM1, MAGED1, IRS4, CELF3, ZBTB9, DRD2, P3H3, CERK, GCK, FBXO16, ZSCAN1, CNGA3, SLC4A8, UGT2A1, AHI1, UNC79, SMPD4, IFT27,
FSHB, C14orf39, TAC4, AGO3, RADX, LINC00665, SAMD11, YIPF2, AMPD2, ARMCX2, PLXNA3, UGT2A2, CHD5, TMEM179, OTOG, CEP126, C2orf15, EME2, COQ8B, FFAR4, SYNGAP1, CFC1, LMX1A, LINC01257, PRLHR,
CFAP95, SEZ6L2, LINC00052, GPR61, CFAP47, ATP6V0E2-AS1, LINC01776, RNF224, VWA5B1, RTEL1, TPH2, CPSF7, CRHR1, SCG2, CBARP, NCOR2, MIR1179, TMEM244, DZIP3, MDK, RIIAD1, C17orf107, DLK1, PHC1, ATP8A2,
GOLGA3, AP3D1, MIR503HG, CITED1, RASD1, RAB3B, RHBDD2, FANCL, ABCA7, HDAC6, TUSC3, MEG9, PCDHB1, ABHD16A, SGSM2, PPP1R37, AVPR1B, LINC02082, PTPN23, TENM4, CLDN9, RTL5, ALOX12P2, EFHC1, LINC00269,
RAB36, GNRHR, LZTR1, MAGEF1, IFT172, HES6, MIR200CHG, VEPH1, MAGED2, CCDC24, SPINT2, TRO, NTN5, DMRTC1B, GALR1, AP1G2, MEAF6, RING1, AAAS, TTC8, PEG10, ALK, MBTPS1, MEG3, MBD6,
BICDL1, RPH3AL, CPEB1-AS1, LINC00626, STK33, PLAGL1, EOLA2-DT, CCDC30, ZSWIM8, MELTF-AS1, B9D1, DMRTA2, CELSR3, EYA1, ARL1, CRHR2, ADGRD2, TUB, GPR173, NUDT14, FAM227A, ZMAT1, XRCC1, SCFD1, CNPY2,
GLT8D1, TCTN1, ZNF23, L3MBTL1, TSPYL2, NAT16, PRR36, GSE1, TNRC6A, PACRG, MAP6, GSTO2, SSR4, SLC25A14, NPHP4, CACNA1D, DNAJC3-DT, KCNH6, WDR17, ABCC8, NELFCD, SSTR5, GAL, NAA40, PILRB,
FKBP2, IFT80, THAP7, PTOV1, ZNF76, HOOK2, BLTP1, CSHL1, FLVCR1, ASCL1, IQCJ, CHGA, LINC01567, RIC3, ARF1, TRPC7, CCR10, WDR6, SSBP4, ATG13, TCTN2, GJD2, FSIP2-AS1, ZRANB2, ZBTB49,
CRMP1, CDK5RAP3, CTBP1, COG6, JAKMIP3, MARCHF9, LRP2BP, TMEM198, TSC2, CIRBP, SEC13, FOCAD, CCDC181, KCNH2, ZNF780B, CALY, PBXIP1, RFX1, RNF139-DT, GRM6, DPP7, JAG2, RHPN1, SLC25A27, UNC13A
